pharyngeal pouch 5
Danio rerio, ZFIN single-gene phenotypes, by affected structure or process

Identifier: ZFA:0001133
Synonyms: pharyngeal pouches 5
Parent terms: is a pharyngeal pouches 2-6
Aspect: zebrafish anatomy

Genes whose perturbation gives this phenotype (2):
- chd7 (chromodomain helicase DNA binding protein 7): (decreased amount) AB + MO2-chd7 ZDB-PUB-180122-2; (decreased amount) chd7<ck004a/ck004a> ZDB-PUB-180122-2
- pknox1.2 (pbx/knotted 1 homeobox 1.2): (aplastic) ia1Tg + MO1-pknox1.2 ZDB-PUB-100504-7; (aplastic) WT + MO1-pknox1.2 ZDB-PUB-100504-7
